GO term: nicotinamidase activity
Species: Aspergillus nidulans FGSC A4
Database: Gene Ontology annotations
Description: Catalysis of the reaction: nicotinamide + H2O = nicotinate + NH4+.
Identifier: GO:0008936
Parent terms: is a amidase activity
Aspect: molecular function
Evidence codes: IEA electronic annotation

Genes annotated directly (1):
- ANIA_03809 (uncharacterized protein): enables, IEA
